growth hormone secreting pituitary adenoma 2
Mus musculus, Alliance of Genome Resources disease annotations

A growth hormone secreting pituitary adenoma characterized by adult-onset sporadic acromegaly and somatic somatotropinoma that has material basis in mutation in the GPR101 gene on chromosome Xq26.3.

Identifier: DOID:0112007
Synonyms: ACROMEGALY DUE TO PITUITARY ADENOMA 2; GH-secreting pituitary adenoma 2; GPR101-RELATED CONDITION; PAGH2; PITA2; X-linked acromegaly
Parent terms: is a growth hormone secreting pituitary adenoma
Evidence codes: IEA electronic annotation

Associated genes (1):
- Gpr101 (G protein-coupled receptor 101): implicated via orthology, IEA based on GPR101 (Hsa)
